severe congenital neutropenia 8
Mus musculus, Alliance of Genome Resources disease annotations

An autosomal dominant severe congenital neutropenia characterized by decreased neutrophils and onset of recurrent bacterial infections in early infancy that has material basis in heterozygous mutation in the SRP54 gene on chromosome 14q13.2.

Identifier: DOID:0112135
Synonyms: autosomal dominant severe congenital neutropenia 8 with or without pancreatic dysfunction and/or neurological abnormalities; SCN8; SDSL; severe congenital neutropenia 8, autosomal dominant, with or without pancreatic dysfunction and/or neurologic abnormalities; severe congenital neutropenia, autosomal dominant 8; Shwachman-Diamond syndrome-like
Parent terms: is a autosomal dominant severe congenital neutropenia
Evidence codes: IEA electronic annotation

Associated genes (3):
- Srp54b (signal recognition particle 54B): implicated via orthology, IEA based on SRP54 (Hsa), SRP54 (Sce)
- Srp54a (signal recognition particle 54A): implicated via orthology, IEA based on SRP54 (Hsa), SRP54 (Sce)
- Srp54c (signal recognition particle 54C): implicated via orthology, IEA based on SRP54 (Hsa), SRP54 (Sce)
